Gene set: CGTH-W-1
Species: Homo sapiens
Database: Harmonizome dataset Sanger Dependency Map Cancer Cell Line Proteomics
Description: cell line derived from Thyroid Gland Carcinoma Tumour (Cell Model Passports, SIDM01248)
Link: https://cellmodelpassports.sanger.ac.uk/passports/SIDM01248
Set type: cell line
Association: gene-cell line associations by differential expression of genes across cell lines
Measurement: protein expression by mass spectrometry

Higher abundance (100):
ABHD6, AKAP8, ARK2N, ATF7, ATL2, ATL3, BAG6, BAZ2A, BPTF, BRD4, C11orf68, C19orf53, CCNB1, CHIC2, CHLSN, CIT, CLMP, COL6A1, COL6A2, COL6A3, COMMD6, COQ3, COX16, CTHRC1, DCBLD1,
DDR2, DDX41, EPB41, FABP5P11, FAM114A2, FCF1, FIP1L1, FN1, FSCN1, FUT8, GCDH, GNAI3, GNL3L, GTF2A1, GTF3C4, HDAC7, IGBP1, INTS5, INTS7, KIF4A, LACTB, LOC100653005, LRRC41, MAP7D1, MAPK15,
MCRIP2, MOV10, MTRF1L, NACC1, NCK2, NCOR2, NOSIP, NUMA1, PABPC1L, PAICS, PDGFRA, PEX1, PGRMC1, POLA1, PPP1CA, PRKAR1B, PWP1, RAB8A, RBMS1, RFX1, RNF7, RSPRY1, SART1, SH3PXD2B, SHROOM3,
SLC1A5, SLC39A14, SP3, STUB1, STX10, TBC1D15, TBC1D4, TFAP4, TGS1, THBS1, TMEM119, TMEM131, TNFRSF10D, TPM4, TRIP11, TRMT1, TRPT1, TXNIP, VAMP5, VWA5A, XYLT2, YBX3, ZDHHC5, ZFP91, ZNF593

Lower abundance (98):
PROX1 SPG7 PRPS1 TAMM41 PFKL TTC5 DNAH8 SYT5 DCPH1 MTCH2 HSD17B10 ACSF3 LAGE3 CKAP2 CXCR4 STIM1 ENPP1 ME2 DCAF6 NIT1 PHF6 TSFM C3 NDC1 BKGD
APP NIF3L1 INTS10 SARM1 OS9 EMC9 AKAP17A MYO19 DENND10 PYGO2 SLC27A1 ACSL1 SACK1H PLS1 L2HGDH WDR62 PSPC1 MB21D2 IL13RA1 MPHOSPH8 DCP1B PGAM5 GID8 NELFB ERCC6
HLA-B ACAD8 ERLEC1 NPEPPS QNG1 DMAP1 SYT1 ARID5B HDHD3 SYVN1 MED30 IRAK4 DDX23 UBE2O LINC00428 OGDHL GRN SLC29A1 CAMKK2 TTTY16 MCCC2 GUSB RABEPK ZNF830 ME3
SYNE2 PTBP3 AKAP1 ITPR3 FAM76B SCLY MESTP4 CMC2 VPS72 IGF1R CDC42EP1 RPIA SLC30A7 IRS4 MTR FKBP8 CDK5RAP1 AACS HACD3 CNTN5 PPIF RAP2C GCNT3
